GO term: 4-hydroxy-tetrahydrodipicolinate reductase activity
Species: Escherichia coli K-12
Database: Gene Ontology annotations
Description: Catalysis of the reaction: (S)-2,3,4,5-tetrahydropyridine-2,6-dicarboxylate + NAD(P)+ + H2O = (2S,4S)-4-hydroxy-2,3,4,5-tetrahydrodipicolinate + NAD(P)H + H+.
Identifier: GO:0008839
Synonyms: dihydrodipicolinate reductase activity
Parent terms: is a oxidoreductase activity, acting on CH or CH2 groups, NAD or NADP as acceptor
Aspect: molecular function
Evidence codes: IBA biological aspect of ancestor; IDA direct assay; IEA electronic annotation

Genes annotated directly (1):
- dapB (4-hydroxy-tetrahydrodipicolinate reductase): enables, IDA PMID:20503968; IDA PMID:7893644; IEA; IBA
